# Usual Interstitial Pneumonia

Organism: Homo sapiens
Source: Harmonizome dataset DisGeNET Gene-Disease Associations
Set type: disease
Association: gene-disease associations curated from genetic association studies
Measurement: genetic association by data aggregation from genome-wide association and other genetic association studies

Genes (63):
ABCA3 ADAM11 AR ASCL1 ATL1 ATP11A AZIN2 CCL2 CCL21 CCL22 CCL5 CCL7 CCND1 CCR7 CD274 CD34 CEL COL1A2 COL4A5 CXCR4 DCN DKC1 DPP9 DSP ESR1
FAM13A FOXF1 GADL1 GPER1 HIF1A IL13 IL4 MAPK7 MMP2 MMP3 MPO MUC5B NR4A3 PARN PARP9 PDPN PGR PLAU PRTN3 PTGS2 PTPRC RASA1 RGS6 RTEL1 S100A4
SERPINE1 SFTPA2 SFTPC SLC27A5 SLC2A10 SPP1 STAT3 STN1 STX2 TERT TNC VEGFA WNT5A

Link: https://www.disgenet.org/browser/0/1/0/C4721509
